Organism: Saccharomyces cerevisiae S288C
Source: Gene Ontology annotations
Aspect: biological process
Evidence codes: IDA direct assay; IMP mutant phenotype

Genes annotated directly (1):
- TML25 (palmitoyl-(protein) hydrolase): involved in, IDA PMID:12080046; IMP PMID:12080046

GO term: protein deacylation
The removal of an acyl group, any group or radical of the form RCO- where R is an organic group, from a protein amino acid.
Identifier: GO:0035601
Synonyms: protein amino acid deacylation
Parent terms: is a protein modification process; is a macromolecule deacylation
